microRNA set: UPK2
Species: Homo sapiens
Database: miEAA, miRTarBase mature

microRNAs (20):
hsa-miR-1301-5p hsa-miR-3175 hsa-miR-3616-3p hsa-miR-4436b-3p hsa-miR-4632-5p hsa-miR-4695-5p hsa-miR-4722-5p hsa-miR-4779 hsa-miR-593-5p hsa-miR-6502-5p hsa-miR-6721-5p hsa-miR-6731-5p hsa-miR-6735-5p hsa-miR-6783-5p hsa-miR-6822-3p hsa-miR-6824-5p hsa-miR-6879-5p hsa-miR-765 hsa-miR-7843-5p hsa-miR-8085
